protein localization to cell cortex
Saccharomyces cerevisiae S288C, Gene Ontology annotations

A process in which a protein is transported to, or maintained in, the cell cortex.

Identifier: GO:0072697
Synonyms: protein localisation to cell cortex
Parent terms: is a protein localization to cell periphery
Child terms with annotated genes: protein localization to actin cortical patch (2); protein localization to eisosome filament (3); protein localization to septin ring (2); protein localization to actomyosin contractile ring (2)
Aspect: biological process
Evidence codes: IMP mutant phenotype

Genes annotated directly (2):
- ARC35 (Arc35p): involved in, IMP (has input CMD1) PMID:10749918
- CDC24 (Rho family guanine nucleotide exchange factor CDC24): involved in, IMP (has input SPA2) PMID:16325503

Further genes annotated to more specific terms (8):
YGR130C, BSP1, HSL1, ELM1, PIL1, SUR7, MYO1, ABP1
